gonadal mesoderm development
Sus scrofa, Gene Ontology annotations

The process whose specific outcome is the progression of the gonadal mesoderm over time, from its formation to the mature structure. The gonadal mesoderm is the middle layer of the three primary germ layers of the embryo which will go on to form the gonads of the organism.

Identifier: GO:0007506
Parent terms: is a developmental process involved in reproduction; is a mesoderm development; is a mesenchyme development; part of gonad development
Aspect: biological process
Evidence codes: IEA electronic annotation

Genes annotated directly (1):
- AMH (anti-Mullerian hormone): involved in, IEA
